Organism: Mus musculus
Source: miEAA, miRTarBase mature

microRNAs (7):
- mmu-miR-216a-5p
- mmu-miR-216b-5p
- mmu-miR-290a-5p
- mmu-miR-292a-5p
- mmu-miR-320-3p
- mmu-miR-343
- mmu-miR-3473c

microRNA set: Synb
